GO term: Cdc73/Paf1 complex
Species: Mus musculus
Database: Gene Ontology annotations
Description: A multiprotein complex that associates with RNA polymerase II and general RNA polymerase II transcription factor complexes and may be involved in both transcriptional initiation and elongation. In Saccharomyces the complex contains Paf1p, Cdc73p, Ctr9p, Rtf1p, and Leo1p.
Identifier: GO:0016593
Synonyms: Paf1 complex; Paf1p complex
Parent terms: is a transcription elongation factor complex; part of RNA polymerase II, holoenzyme
Aspect: cellular component
Evidence codes: IBA biological aspect of ancestor; IEA electronic annotation; IPI physical interaction; ISO sequence orthology; ISS sequence or structural similarity

Genes annotated directly (7):
- Cdc73 (cell division cycle 73, Paf1/RNA polymerase II complex component): part of, IEA; ISS; IBA; ISO
- Ctr9 (CTR9 homolog, Paf1/RNA polymerase II complex component): colocalizes with, IPI with Cdc73 PMID:27749823 | part of, ISS; IEA; ISO
- Leo1 (Leo1, Paf1/RNA polymerase II complex component): part of, IEA; ISS; IBA; ISO
- Paf1 (Paf1, RNA polymerase II complex component): part of, IPI with Cdc73 PMID:27749823; IEA; ISS; IBA; 1 more
- Pex2 (peroxisomal biogenesis factor 2): part of, IBA; ISO
- Rtf1 (RTF1, Paf1/RNA polymerase II complex component): part of, IPI with Cdc73 PMID:27749823; ISS; IBA; IEA; 1 more
- Skic8 (SKI8 subunit of superkiller complex): part of, IPI with Cdc73 PMID:27749823; ISS; IBA; IEA; 1 more
